Organism: Homo sapiens
Source: Harmonizome dataset GO Biological Process Annotations 2023
Set type: biological process
Association: gene-biological process associations from curated gene annotations
Measurement: association by literature curation

Genes (55):
NRG1 AKT1 STUB1 SACK1A GRB2 AREG CRIPTO GAREM1 SOX9 CBL ERBB4 PIGR KIF16B SHC3 VIL1 SACK1B PTK2B ADAM17 EFEMP1 REPS2 EPGN BTC SLC30A10 PIK3C2A PTPN11
PLCG1 EGF ERBIN CUL5 PIK3CA GAB1 EGFR DGKD MVP TGFA PTPRR EREG SOS1 NRG3 TGFB1 CPNE3 PLCE1 BCAR1 SHC1 GRB7 BRAF MAPK1 PDPK1 PTK6 SRC
HBEGF IQGAP1 NCK2 SACK1C PTK2

Gene list: ERBB signaling pathway
A series of molecular signals initiated by binding of a ligand to a member of the ERBB family of receptor tyrosine kinases on the surface of a cell, and ending with regulation of a downstream cellular process, e.g. transcription. (Gene Ontology, GO_0038127)
Link: http://amigo.geneontology.org/amigo/term/GO_0038127
